Organism: Danio rerio
Source: FishEnrichr library Phenotype GeneRIF Predicted zscore
Set type: genes predicted for the term from their co-expression with genes already linked to it

Genes (89):
- galr2b (galanin receptor 2b)
- nkx2-5 (NK2 homeobox 5)
- jdp2b (Jun dimerization protein 2b)
- tgfb1a (transforming growth factor, beta 1a)
- lrp5 (low density lipoprotein receptor-related protein 5)
- add3a (adducin 3 (gamma) a)
- apln (apelin)
- musk (muscle, skeletal, receptor tyrosine kinase)
- tfpi2 (tissue factor pathway inhibitor 2)
- ifitm1 (interferon induced transmembrane protein 1)
- socs3a (suppressor of cytokine signaling 3a)
- wt1b (WT1 transcription factor b)
- hapln1a (hyaluronan and proteoglycan link protein 1a)
- mul2 (mitochondrial E3 ubiquitin protein ligase 2)
- jag1b (jagged canonical Notch ligand 1b)
- dpt (dermatopontin)
- tafazzin (tafazzin, phospholipid-lysophospholipid transacylase)
- wt1a (WT1 transcription factor a)
- dlx1a (distal-less homeobox 1a)
- med12 (mediator complex subunit 12)
- lzts2a (leucine zipper, putative tumor suppressor 2a)
- gdnfa (glial cell derived neurotrophic factor a)
- fgfrl1b (fibroblast growth factor receptor like 1b)
- zbtb33 (zinc finger and BTB domain containing 33)
- srgap2 (SLIT-ROBO Rho GTPase activating protein 2)
- six1b (SIX homeobox 1b)
- kcnip3b (potassium voltage-gated channel interacting protein 3b)
- gna13a (G protein subunit alpha 13a)
- myod1 (myogenic differentiation 1)
- timp2a (TIMP metallopeptidase inhibitor 2a)
- barx1 (BARX homeobox 1)
- opa1 (OPA1 mitochondrial dynamin like GTPase)
- ext2 (exostosin glycosyltransferase 2)
- smad3a (SMAD family member 3a)
- ednraa (endothelin receptor type Aa)
- tcf21 (transcription factor 21)
- tbx18 (T-box transcription factor 18)
- ppp3ca (protein phosphatase 3, catalytic subunit, alpha isozyme)
- tshz3b (teashirt zinc finger homeobox 3b)
- fosab (Fos proto-oncogene, AP-1 transcription factor subunit b)
- ostn (osteocrin)
- bcl2a (BCL2 apoptosis regulator a)
- smad7 (SMAD family member 7)
- fosl2 (FOS like 2, AP-1 transcription factor subunit)
- spry4 (sprouty homolog 4 (Drosophila))
- lpar1 (lysophosphatidic acid receptor 1)
- nr5a1a (nuclear receptor subfamily 5, group A, member 1a)
- acvrl1 (activin A receptor like type 1)
- msna (moesin a)
- mtf1 (metal-regulatory transcription factor 1)
- foxc1b (forkhead box C1b)
- gata1a (GATA binding protein 1a)
- gfi1b (growth factor independent 1B transcriptional repressor)
- dlx2a (distal-less homeobox 2a)
- ccl25b (C-C motif chemokine ligand 25b)
- gadd45ba (growth arrest and DNA damage inducible beta a)
- nphs1 (NPHS1 adhesion molecule, nephrin)
- egfra (epidermal growth factor receptor a (erythroblastic leukemia viral (v-erb-b) oncogene homolog, avian))
- pdgfrb (platelet-derived growth factor receptor, beta polypeptide)
- crispld2 (cysteine rich secretory protein LCCL domain containing 2)
- mespaa (mesoderm posterior aa)
- urp1 (urotensin-related peptide 1)
- hes1 (hes family bHLH transcription factor 1)
- crb3a (crumbs cell polarity complex component 3a)
- itga2b (integrin subunit alpha 2b)
- klf2a (KLF transcription factor 2a)
- csrp1a (cysteine and glycine rich protein 1a)
- cyp17a1 (cytochrome P450 family 17 subfamily A member 1)
- rxfp1 (relaxin family peptide receptor 1)
- fbxo5 (F-box protein 5)
- hey1 (hes related family bHLH transcription factor with YRPW motif 1)
- spns2 (SPNS lysolipid transporter 2, sphingosine-1-phosphate)
- abrab (actin binding Rho activating protein b)
- cdx1b (caudal type homeobox 1 b)
- avpr1ab (arginine vasopressin receptor 1Ab)
- lepa (leptin a)
- sdc4 (syndecan 4)
- kif7 (kinesin family member 7)
- vegfd (vascular endothelial growth factor D)
- grem2b (gremlin 2, DAN family BMP antagonist b)
- scube1 (signal peptide, CUB domain, EGF-like 1)
- ldb2a (LIM domain binding 2a)
- creb3l2 (cAMP responsive element binding protein 3 like 2)
- npas4l (neuronal PAS domain protein 4 like)
- egr1 (early growth response 1)
- cxcl18b (chemokine (C-X-C motif) ligand 18b)
- nr2f1b (nuclear receptor subfamily 2, group F, member 1b)
- amh (anti-Mullerian hormone)
- klf4 (KLF transcription factor 4)

Set: lymphatic endothelial cell differentiation
